Organism: Homo sapiens
Source: miEAA, NPInter mature

microRNAs (20):
hsa-miR-1236-3p, hsa-miR-1261, hsa-miR-200c-3p, hsa-miR-29a-3p, hsa-miR-29b-2-5p, hsa-miR-29c-3p, hsa-miR-302a-3p, hsa-miR-3065-3p, hsa-miR-31-3p, hsa-miR-3148, hsa-miR-3160-3p, hsa-miR-3161, hsa-miR-323b-3p, hsa-miR-362-3p, hsa-miR-410-3p, hsa-miR-495-3p, hsa-miR-545-3p, hsa-miR-633, hsa-miR-7-1-3p, hsa-miR-7-2-3p

microRNA set: PEX3
